positive regulation of respiratory burst involved in inflammatory response
Homo sapiens, Gene Ontology annotations

Any process that increases the rate, frequency or extent of a phase of elevated metabolic activity, during which oxygen consumption increases made as a defense response ; this leads to the production, by an NADH dependent system, of hydrogen peroxide (H2O2), superoxide anions and hydroxyl radicals.

Identifier: GO:0060265
Parent terms: is a positive regulation of immune effector process; is a positive regulation of innate immune response; is a positive regulation of inflammatory response; is a positive regulation of multicellular organismal process; is a regulation of respiratory burst involved in inflammatory response; is a positive regulation of respiratory burst
Regulates: positively regulates respiratory burst involved in inflammatory response
Aspect: biological process
Evidence codes: IDA direct assay; IEA electronic annotation; ISS sequence or structural similarity

Genes annotated directly (2):
- LBP (lipopolysaccharide binding protein): involved in, ISS; IEA
- RPS19 (ribosomal protein S19): involved in, IDA (occurs in monocyte) PMID:15750715
